Gene set: membrane lipid catabolic process
Species: Homo sapiens
Database: Harmonizome dataset GO Biological Process Annotations 2023
Description: The chemical reactions and pathways resulting in the breakdown of membrane lipids, any lipid found in or associated with a biological membrane. (Gene Ontology, GO_0046466)
Link: http://amigo.geneontology.org/amigo/term/GO_0046466
Set type: biological process
Association: gene-biological process associations from curated gene annotations
Measurement: association by literature curation

Genes (9):
- SGPL1 (sphingosine-1-phosphate lyase 1)
- SMPD2 (sphingomyelin phosphodiesterase 2)
- PPT1 (palmitoyl-protein thioesterase 1)
- SMPDL3B (sphingomyelin phosphodiesterase acid like 3B)
- CYP1B1 (cytochrome P450 family 1 subfamily B member 1)
- NAGA (alpha-N-acetylgalactosaminidase)
- ENPP2 (ectonucleotide pyrophosphatase/phosphodiesterase 2)
- FUCA1 (alpha-L-fucosidase 1)
- MGST2 (microsomal glutathione S-transferase 2)
